Organism: Mus musculus
Source: Enrichr library MGI Mammalian Phenotype Level 4 2024
Set type: genes associated with a phenotype
Resource: http://www.informatics.jax.org/

Genes (24):
- Pacsin1 (protein kinase C and casein kinase substrate in neurons 1)
- Cbln1 (cerebellin 1 precursor protein)
- Prrt2 (proline-rich transmembrane protein 2)
- Thrb (thyroid hormone receptor beta)
- Shank3 (SH3 and multiple ankyrin repeat domains 3)
- Cacna1a (calcium channel, voltage-dependent, P/Q type, alpha 1A subunit)
- Zdhhc7 (zinc finger, DHHC domain containing 7)
- Cplx1 (complexin 1)
- Tmem108 (transmembrane protein 108)
- Mecp2 (methyl CpG binding protein 2)
- Igsf11 (immunoglobulin superfamily, member 11)
- Camk4 (calcium/calmodulin-dependent protein kinase IV)
- Trpc4 (transient receptor potential cation channel, subfamily C, member 4)
- Syt1 (synaptotagmin I)
- Cadps (Ca2+-dependent secretion activator)
- Dner (delta/notch-like EGF repeat containing)
- Snap91 (synaptosomal-associated protein 91)
- Lrrtm3 (leucine rich repeat transmembrane neuronal 3)
- Ip6k1 (inositol hexaphosphate kinase 1)
- ARMCX5-GPRASP2
- Dlg3 (discs large MAGUK scaffold protein 3)
- Lrrc4b (leucine rich repeat containing 4B)
- Nedd4 (neural precursor cell expressed, developmentally down-regulated 4)
- Cacng2 (calcium channel, voltage-dependent, gamma subunit 2)

Gene set: Decreased Excitatory Postsynaptic Current Amplitude MP:0011270
